# Stag1

Organism: Mus musculus
Source: miEAA, TransmiR Transcription factors precursor

microRNAs (340):
mmu-let-7a-2, mmu-let-7i, mmu-mir-100, mmu-mir-101a, mmu-mir-101c, mmu-mir-103-1, mmu-mir-103-2, mmu-mir-1188, mmu-mir-1190, mmu-mir-1199, mmu-mir-12178, mmu-mir-12181, mmu-mir-12184, mmu-mir-12186, mmu-mir-12192, mmu-mir-12197, mmu-mir-12200, mmu-mir-122b, mmu-mir-1247, mmu-mir-124b, mmu-mir-125b-1, mmu-mir-126a, mmu-mir-126b, mmu-mir-128-1, mmu-mir-129-1,
mmu-mir-129-2, mmu-mir-130b, mmu-mir-132, mmu-mir-133c, mmu-mir-139, mmu-mir-143, mmu-mir-145a, mmu-mir-147, mmu-mir-148b, mmu-mir-1668, mmu-mir-185, mmu-mir-187, mmu-mir-188, mmu-mir-1893, mmu-mir-1896, mmu-mir-1897, mmu-mir-1903, mmu-mir-1906-1, mmu-mir-192, mmu-mir-1928, mmu-mir-1931, mmu-mir-1934, mmu-mir-1936, mmu-mir-193a, mmu-mir-194-2,
mmu-mir-1942, mmu-mir-195a, mmu-mir-1962, mmu-mir-1963, mmu-mir-196a-1, mmu-mir-1981, mmu-mir-1982, mmu-mir-204, mmu-mir-212, mmu-mir-218-1, mmu-mir-218-2, mmu-mir-22, mmu-mir-26a-1, mmu-mir-26b, mmu-mir-2861, mmu-mir-290b, mmu-mir-292b, mmu-mir-297a-2, mmu-mir-297a-3, mmu-mir-297a-4, mmu-mir-297b, mmu-mir-297c, mmu-mir-301b, mmu-mir-3060, mmu-mir-3065,
mmu-mir-3073b, mmu-mir-3074-2, mmu-mir-3075, mmu-mir-3083b, mmu-mir-3084-1, mmu-mir-3086, mmu-mir-3087, mmu-mir-3088, mmu-mir-30c-1, mmu-mir-30c-2, mmu-mir-30e, mmu-mir-3102, mmu-mir-3106, mmu-mir-330, mmu-mir-331, mmu-mir-335, mmu-mir-340, mmu-mir-341, mmu-mir-342, mmu-mir-344f, mmu-mir-344i, mmu-mir-3473c, mmu-mir-3473f, mmu-mir-3569, mmu-mir-362,
mmu-mir-3960, mmu-mir-3971, mmu-mir-449a, mmu-mir-449b, mmu-mir-449c, mmu-mir-455, mmu-mir-466a, mmu-mir-466b-1, mmu-mir-466b-2, mmu-mir-466b-3, mmu-mir-466b-4, mmu-mir-466b-5, mmu-mir-466b-6, mmu-mir-466b-7, mmu-mir-466b-8, mmu-mir-466c-1, mmu-mir-466c-2, mmu-mir-466c-3, mmu-mir-466d, mmu-mir-466e, mmu-mir-466f-1, mmu-mir-466f-2, mmu-mir-466f-3, mmu-mir-466f-4, mmu-mir-466g,
mmu-mir-466h, mmu-mir-466i, mmu-mir-466l, mmu-mir-466m, mmu-mir-466n, mmu-mir-466o, mmu-mir-466p, mmu-mir-467a-1, mmu-mir-467a-10, mmu-mir-467a-2, mmu-mir-467a-3, mmu-mir-467a-4, mmu-mir-467a-5, mmu-mir-467a-6, mmu-mir-467a-7, mmu-mir-467a-8, mmu-mir-467a-9, mmu-mir-467b, mmu-mir-467c, mmu-mir-467d, mmu-mir-467e, mmu-mir-484, mmu-mir-486b, mmu-mir-497a, mmu-mir-499,
mmu-mir-500, mmu-mir-501, mmu-mir-505, mmu-mir-5112, mmu-mir-5121, mmu-mir-5123, mmu-mir-5126, mmu-mir-5130, mmu-mir-5132, mmu-mir-532, mmu-mir-5620, mmu-mir-5626, mmu-mir-5627, mmu-mir-5709, mmu-mir-592, mmu-mir-615, mmu-mir-6236, mmu-mir-6339, mmu-mir-6345, mmu-mir-6352, mmu-mir-6353, mmu-mir-6369, mmu-mir-6372, mmu-mir-6376, mmu-mir-6385,
mmu-mir-6387, mmu-mir-6391, mmu-mir-6392, mmu-mir-6394, mmu-mir-6399, mmu-mir-6403, mmu-mir-6405, mmu-mir-6409, mmu-mir-6414, mmu-mir-6516, mmu-mir-6537, mmu-mir-6539, mmu-mir-6541, mmu-mir-664, mmu-mir-669a-1, mmu-mir-669a-10, mmu-mir-669a-11, mmu-mir-669a-12, mmu-mir-669a-2, mmu-mir-669a-3, mmu-mir-669a-4, mmu-mir-669a-5, mmu-mir-669a-6, mmu-mir-669a-7, mmu-mir-669a-8,
mmu-mir-669a-9, mmu-mir-669b, mmu-mir-669c, mmu-mir-669d, mmu-mir-669d-2, mmu-mir-669e, mmu-mir-669f, mmu-mir-669g, mmu-mir-669h, mmu-mir-669i, mmu-mir-669j, mmu-mir-669k, mmu-mir-669l, mmu-mir-669m-1, mmu-mir-669m-2, mmu-mir-669o, mmu-mir-669p-1, mmu-mir-669p-2, mmu-mir-674, mmu-mir-675, mmu-mir-6769b, mmu-mir-677, mmu-mir-6896, mmu-mir-6897, mmu-mir-6902,
mmu-mir-6905, mmu-mir-6906, mmu-mir-6907, mmu-mir-691, mmu-mir-6914, mmu-mir-6915, mmu-mir-6919, mmu-mir-692-2, mmu-mir-6921, mmu-mir-6924, mmu-mir-6930, mmu-mir-6936, mmu-mir-6939, mmu-mir-694, mmu-mir-6940, mmu-mir-6944, mmu-mir-6945, mmu-mir-6946, mmu-mir-6950, mmu-mir-6951, mmu-mir-6959, mmu-mir-6964, mmu-mir-6965, mmu-mir-6966, mmu-mir-6967-1,
mmu-mir-6967-2, mmu-mir-6968, mmu-mir-697, mmu-mir-6973a, mmu-mir-6973b, mmu-mir-6977, mmu-mir-6978, mmu-mir-6979, mmu-mir-698, mmu-mir-6986, mmu-mir-6988, mmu-mir-6990, mmu-mir-6991, mmu-mir-6993, mmu-mir-6995, mmu-mir-6999, mmu-mir-700, mmu-mir-7001, mmu-mir-7004, mmu-mir-7006, mmu-mir-701, mmu-mir-7012, mmu-mir-7016, mmu-mir-7019, mmu-mir-7020,
mmu-mir-7022, mmu-mir-7023, mmu-mir-7025, mmu-mir-7026, mmu-mir-7028, mmu-mir-7032, mmu-mir-7035, mmu-mir-7044, mmu-mir-7046, mmu-mir-7049, mmu-mir-705, mmu-mir-7053, mmu-mir-7055, mmu-mir-7057, mmu-mir-7059, mmu-mir-706, mmu-mir-7062, mmu-mir-7064, mmu-mir-7065, mmu-mir-7066, mmu-mir-7067, mmu-mir-708, mmu-mir-7081, mmu-mir-7084, mmu-mir-709,
mmu-mir-7115, mmu-mir-7117, mmu-mir-7119, mmu-mir-718, mmu-mir-721, mmu-mir-7212, mmu-mir-7213, mmu-mir-7215, mmu-mir-7220, mmu-mir-7223, mmu-mir-7226, mmu-mir-7235, mmu-mir-7237, mmu-mir-7243, mmu-mir-759, mmu-mir-760, mmu-mir-7652, mmu-mir-7653, mmu-mir-7660, mmu-mir-7665, mmu-mir-7676-2, mmu-mir-7687, mmu-mir-7688, mmu-mir-770, mmu-mir-8093,
mmu-mir-8098, mmu-mir-8099-1, mmu-mir-8100, mmu-mir-8104, mmu-mir-8105, mmu-mir-8107, mmu-mir-8109, mmu-mir-8112, mmu-mir-8114, mmu-mir-8115, mmu-mir-8116, mmu-mir-873a, mmu-mir-876, mmu-mir-9-3, mmu-mir-92b
